positive regulation of double-strand break repair via nonhomologous end joining
Mus musculus, Gene Ontology annotations

Any process that activates or increases the frequency, rate or extent of double-strand break repair via nonhomologous end joining.

Identifier: GO:2001034
Synonyms: positive regulation of NHEJ
Parent terms: is a positive regulation of double-strand break repair; is a regulation of double-strand break repair via nonhomologous end joining
Regulates: positively regulates double-strand break repair via nonhomologous end joining
Aspect: biological process
Evidence codes: IBA biological aspect of ancestor; IEA electronic annotation; IMP mutant phenotype; ISO sequence orthology; ISS sequence or structural similarity; NAS non-traceable author statement

Genes annotated directly (12):
- Cyren (cell cycle regulator of NHEJ): involved in, IMP PMID:30017584
- Fh1 (fumarate hydratase 1): involved in, ISO; ISS
- Kdm4d (lysine (K)-specific demethylase 4D): acts upstream of or within, ISO PMID:24550317
- Kmt5b (lysine methyltransferase 5B): involved in, ISS; ISO
- Mad2l2 (MAD2 mitotic arrest deficient-like 2): involved in, NAS PMID:29656893; IEA; ISO
- Pnkp (polynucleotide kinase 3'- phosphatase): involved in, ISO
- Rif1 (replication timing regulatory factor 1): involved in, IMP PMID:23306437; IMP PMID:23333305; IEA; ISO
- Setmar (SET domain without mariner transposase fusion): involved in, ISO
- Shld1 (shieldin complex subunit 1): involved in, NAS PMID:29656893; IBA; IEA; ISO
- Shld2 (shieldin complex subunit 2): involved in, NAS PMID:29656893; IEA; ISO
- Shld3 (shieldin complex subunit 3): involved in, NAS PMID:29656893; IBA; IEA; ISO
- Top2b (topoisomerase (DNA) II beta): involved in, ISO; IEA

Genes annotated directly: involved in, ISS; IEA; ISO (5):
- Kmt5c (lysine methyltransferase 5C)
- Wrap53 (WD repeat containing, antisense to Trp53)
- Parp3 (poly (ADP-ribose) polymerase family, member 3)
- Prkdc (protein kinase, DNA activated, catalytic polypeptide)
- Smchd1 (SMC hinge domain containing 1)

Complexes and other annotated entities (1):
- Shieldin complex: involved in, NAS PMID:29656893
